microRNA set: mast cell proliferation
Species: Homo sapiens
Database: miEAA, miRPathDB GO Biological process mature

microRNAs (3):
- hsa-miR-19a-3p
- hsa-miR-221-3p
- hsa-miR-222-3p
